ZNF18
Homo sapiens, Enrichr library Enrichr Submissions TF-Gene Coocurrence

Set type: genes that most often occur with a transcription factor in gene lists submitted by users
Resource: http://amp.pharm.mssm.edu/Enrichr

Genes (299):
ABCA1 ABTB2 ACSL1 ADM ADRB2 AFF3 AHI1 AHNAK AHR AKAP13 ARHGEF3 ARID1B ARID3A ARID5B ARRDC3 ATF3 ATOSA AURKB B3GNT2 BACH1 BAIAP2 BASP1 BCL11A BCL2L11 BCL3
BCL6 BHLHE40 BHLHE41 BIRC3 BMAL1 BMF BTG1 BTG2 CADPS2 CBX4 CCN2 CCNG2 CD83 CDKN1A CEBPB CEBPD CELSR1 CEMIP2 CHD6 CHD7 CHEK2 CIRBP CISD2 CITED2 CLK4
COLEC11 CPEB4 CREBRF CRY2 CSRNP1 CSTB CTDSP2 DAAM1 DDIT3 DDIT4 DDOST DDR2 DHRS3 DHX15 DHX8 DLC1 DNPEP DUSP1 DUSP5 DUSP6 EFNA2 EGLN3 EGR1 EGR2 EIF1
ELL ELL2 ENC1 EPRS1 EPS8 ERRFI1 ETS1 ETS2 ETV5 EXT1 FANCA FBF1 FBXO33 FEM1C FGFR1 FKBP5 FLNB FOS FOSL2 FOXO1 FOXO3 FYN FZD9 GABARAPL1 GADD45A
GADD45B GADD45G GBE1 GLUL GPI GTPBP4 H1-2 H6PD HBP1 HDAC4 HECA HERPUD1 HES1 HHAT HIVEP1 HIVEP2 HMOX1 HOOK1 HOOK2 HYAL1 ID1 ID2 ID3 IER3 IER5
IFIT3 IFRD1 IGF1R INSIG1 IRF1 IRF2BP2 IRS2 ITM2C ITPR1 JARID2 JMJD1C JUN JUNB JUND KDM4B KDM5B KDM6B KLF10 KLF2 KLF4 KLF6 KLF7 KLF9 KLHL24 LCOR
LGMN LMO7 LONRF1 LPIN1 LRIG1 MAFB MAFF MAP2K4 MEF2C MEIS1 MELTF MIDN MKNK2 MLF2 MNT MRPL41 MRTFA MXD1 MXI1 MYC MYLIP NABP1 NAPSA NAV2 NCOA3
NDRG1 NEDD4L NEURL1 NFATC1 NFIA NFIL3 NFKBIA NFKBIZ NOCT NPPC NR1D2 NR4A1 NR4A2 NUAK1 OSER1 PAG1 PCDHB16 PDCD4 PDE4B PDPK1 PELI1 PER1 PFKFB3 PGF PHLDA1
PIGU PIK3R1 PIM1 PIM3 PITRM1 PKN1 PLK2 PLK3 PMAIP1 PMEPA1 PNRC1 POLR1B POLR1G POLR2D PPM1H PPP1R15A PRDM1 PRG2 PRICKLE1 PRKCSH PRNP PTP4A3 PXDN RAB8B RALGAPA2
RASSF5 RERE RETREG1 RGS2 RHOB RORA RPS6KA2 SASH1 SAT1 SATB1 SERPINB8 SERPINE1 SERTAD1 SESN1 SESN2 SGK1 SGK3 SIK1 SIPA1L2 SLC2A1 SLC2A3 SLC38A2 SMAD7 SMIM29 SOCS2
SOCS3 SORL1 SOX4 SPRED2 SQSTM1 SRCAP SREBF1 ST3GAL1 STAT1 STAT3 STC2 STK17B SULF2 SYNE1 TCF4 TCF7L2 TENT5A TGIF1 THBS1 TIAM1 TINAGL1 TIPARP TLE1 TLE3 TLE4
TMCC3 TNFAIP3 TNFAIP8 TNS3 TOB1 TRAF3 TRIB1 TRIM8 TSC22D1 TSC22D3 TXNIP VEGFA VPS37B VSIG2 WEE1 WSB1 YPEL5 ZBTB16 ZFHX3 ZFP36 ZFP36L1 ZHX2 ZMYND8 ZSWIM6
